EFCAB5 (Homo sapiens): relations recorded in curated interaction databases

EFCAB5 interacts with H1-5 (IntAct/BioGRID) [PMID 30021884]; PRKN (BioGRID) [PMID 35256949]; USP7 (BioGRID) [PMID 36243803].